GO term: sulfate assimilation
Species: Xenopus laevis
Database: Gene Ontology annotations
Description: The pathways by which inorganic sulfate is processed and incorporated into sulfated compounds.
Identifier: GO:0000103
Synonyms: sulphate assimilation
Parent terms: is a sulfur compound metabolic process
Aspect: biological process
Evidence codes: IEA electronic annotation

Genes annotated directly (3):
- papss1.L (3'-phosphoadenosine 5'-phosphosulfate synthase 1 L homeolog): acts upstream of or within, IEA
- papss1.S (3'-phosphoadenosine 5'-phosphosulfate synthase 1 S homeolog): acts upstream of or within, IEA
- papss2.S (3'-phosphoadenosine 5'-phosphosulfate synthase 2 S homeolog): acts upstream of or within, IEA
